Gene list: potassium ion binding
Species: Homo sapiens
Database: Harmonizome dataset GO Molecular Function Annotations 2023
Description: Interacting selectively and non-covalently with potassium (K+) ions. (Gene Ontology, GO_0030955)
Link: http://amigo.geneontology.org/amigo/term/GO:0030955
Set type: molecular function
Association: gene-molecular function associations from curated gene annotations
Measurement: association by literature curation

Genes (10):
ATP4A, ADPRH, KCNJ11, HDAC4, DRG1, ATP1A1, PDXK, ATP1A2, CPS1, ACAT1
